# dynactin complex

Organism: Saccharomyces cerevisiae S288C
Source: Gene Ontology annotations
Aspect: cellular component
Evidence codes: IBA biological aspect of ancestor; IDA direct assay; IEA electronic annotation; IPI physical interaction

A 20S multiprotein assembly of total mass about 1.2 MDa that activates dynein-based activity in vivo. A large structural component of the complex is an actin-like 40 nm filament composed of actin-related protein, to which other components attach.

Genes annotated directly (5):
- ARP1 (actin-related protein 1): part of, IPI PMID:18245366; IDA PMID:9658168; IBA; IEA
- ARP10 (Arp10p): part of, IPI with ARP1 PMID:16291862; IPI with JNM1 PMID:16291862; IPI with NIP100 PMID:16291862; IPI PMID:18245366
- JNM1 (Jnm1p): part of, IPI PMID:18245366; IDA PMID:9658168; IEA; IBA
- LDB18 (Ldb18p): part of, IDA PMID:18245366; IPI PMID:18245366
- NIP100 (Nip100p): part of, IPI PMID:18245366; IDA PMID:9658168

Identifier: GO:0005869
Parent terms: is a microtubule associated complex; part of actin cytoskeleton
